# sex differentiation (GO:0007548)

Organism: Drosophila melanogaster
Source: FlyEnrichr library GO Biological Process GeneRIF
Set type: genes linked to the term through PubMed papers that mention both

Genes (9):
- chinmo (Chronologically inappropriate morphogenesis)
- Doa (Darkener of apricot)
- dsx (doublesex)
- Phf7 (PHD finger protein 7)
- nito (spenito)
- 192347
- tra (transformer)
- lz (lozenge)
- bam (bag of marbles)
